Organism: Homo sapiens
Source: TransmiR v3, ChIP-seq

Level 1: binding at a predicted promoter (104):
hsa-mir-103a-1, hsa-mir-10392, hsa-mir-10394, hsa-mir-7112, hsa-mir-548e, hsa-mir-3198-2, hsa-mir-8075, hsa-mir-3184, hsa-mir-1234, hsa-mir-7-1, hsa-mir-6777, hsa-mir-1296, hsa-mir-3648-1, hsa-mir-1268b, hsa-mir-661, hsa-mir-10396a, hsa-mir-564, hsa-mir-1538, hsa-mir-5693, hsa-mir-3913-2, hsa-mir-4796, hsa-mir-5188, hsa-mir-4716, hsa-mir-9898, hsa-mir-4763,
hsa-mir-568, hsa-mir-6737, hsa-mir-4674, hsa-mir-8078, hsa-mir-4795, hsa-mir-15a, hsa-mir-3143, hsa-mir-1302-10, hsa-mir-1284, hsa-mir-3913-1, hsa-mir-6077, hsa-mir-1288, hsa-mir-7845, hsa-mir-10393, hsa-mir-8076, hsa-mir-3190, hsa-let-7a-3, hsa-mir-10522, hsa-mir-4515, hsa-mir-551a, hsa-mir-1302-2, hsa-mir-3194, hsa-mir-10397, hsa-mir-6825, hsa-mir-4514,
hsa-mir-4520-2, hsa-mir-30c-1, hsa-mir-3155a, hsa-mir-7976, hsa-mir-5787, hsa-mir-4522, hsa-mir-6832, hsa-mir-10401, hsa-mir-5089, hsa-mir-1271, hsa-mir-6505, hsa-mir-1206, hsa-mir-632, hsa-mir-4712, hsa-mir-1205, hsa-mir-1179, hsa-mir-1302-3, hsa-mir-7-2, hsa-mir-658, hsa-mir-5692c-2, hsa-mir-5584, hsa-mir-3188, hsa-mir-6859-2, hsa-mir-33b, hsa-mir-12136,
hsa-mir-4503, hsa-mir-1207, hsa-mir-4757, hsa-mir-613, hsa-mir-10523, hsa-mir-30e, hsa-mir-5087, hsa-mir-3613, hsa-let-7b, hsa-mir-6755, hsa-mir-3650, hsa-mir-548aw, hsa-mir-4486, hsa-mir-10396b, hsa-mir-107, hsa-mir-6724-3, hsa-mir-6073, hsa-mir-4638, hsa-mir-6724-1, hsa-mir-3648-2, hsa-mir-3619, hsa-mir-10399, hsa-mir-190a, hsa-mir-3688-2, hsa-mir-4754,
hsa-mir-1303, hsa-mir-4678, hsa-mir-197, hsa-mir-16-1

Level 2: binding at a promoter supported by high-throughput data (249):
hsa-let-7a-1, hsa-let-7d, hsa-let-7f-1, hsa-let-7g, hsa-let-7i, hsa-mir-106b, hsa-mir-1204, hsa-mir-1226, hsa-mir-1236, hsa-mir-1244-1, hsa-mir-1248, hsa-mir-1254-1, hsa-mir-1255b-2, hsa-mir-1273c, hsa-mir-1277, hsa-mir-1278, hsa-mir-1289-1, hsa-mir-1291, hsa-mir-1292, hsa-mir-1304, hsa-mir-1307, hsa-mir-142, hsa-mir-148b, hsa-mir-151a, hsa-mir-17,
hsa-mir-181a-2, hsa-mir-181b-2, hsa-mir-1825, hsa-mir-186, hsa-mir-18a, hsa-mir-1908, hsa-mir-191, hsa-mir-199a-2, hsa-mir-19a, hsa-mir-19b-1, hsa-mir-20a, hsa-mir-21, hsa-mir-2116, hsa-mir-214, hsa-mir-218-1, hsa-mir-224, hsa-mir-2277, hsa-mir-2355, hsa-mir-23a, hsa-mir-24-2, hsa-mir-25, hsa-mir-27a, hsa-mir-28, hsa-mir-2909, hsa-mir-3064,
hsa-mir-30b, hsa-mir-30d, hsa-mir-31, hsa-mir-3115, hsa-mir-3121, hsa-mir-3122, hsa-mir-3128, hsa-mir-3133, hsa-mir-3138, hsa-mir-3153, hsa-mir-3177, hsa-mir-3189, hsa-mir-3193, hsa-mir-320a, hsa-mir-3605, hsa-mir-3614, hsa-mir-3615, hsa-mir-3620, hsa-mir-3651, hsa-mir-3652, hsa-mir-3655, hsa-mir-3662, hsa-mir-3677, hsa-mir-3680-1, hsa-mir-3680-2,
hsa-mir-3912, hsa-mir-3917, hsa-mir-3936, hsa-mir-3942, hsa-mir-3973, hsa-mir-423, hsa-mir-425, hsa-mir-4292, hsa-mir-4306, hsa-mir-4308, hsa-mir-4315-2, hsa-mir-4422, hsa-mir-4427, hsa-mir-4444-1, hsa-mir-4448, hsa-mir-4449, hsa-mir-4452, hsa-mir-4458, hsa-mir-4459, hsa-mir-4467, hsa-mir-4470, hsa-mir-4473, hsa-mir-4474, hsa-mir-4482, hsa-mir-4485,
hsa-mir-4498, hsa-mir-452, hsa-mir-4523, hsa-mir-4637, hsa-mir-4639, hsa-mir-4646, hsa-mir-4648, hsa-mir-4651, hsa-mir-4657, hsa-mir-4666a, hsa-mir-4668, hsa-mir-4669, hsa-mir-4672, hsa-mir-4673, hsa-mir-4676, hsa-mir-4680, hsa-mir-4681, hsa-mir-4707, hsa-mir-4720, hsa-mir-4722, hsa-mir-4723, hsa-mir-4731, hsa-mir-4741, hsa-mir-4745, hsa-mir-4761,
hsa-mir-4762, hsa-mir-4771-2, hsa-mir-4782, hsa-mir-4786, hsa-mir-4804, hsa-mir-484, hsa-mir-491, hsa-mir-499a, hsa-mir-5000, hsa-mir-5001, hsa-mir-5006, hsa-mir-5008, hsa-mir-5009, hsa-mir-5047, hsa-mir-5090, hsa-mir-5091, hsa-mir-5094, hsa-mir-544b, hsa-mir-548ac, hsa-mir-548al, hsa-mir-548am, hsa-mir-548d-1, hsa-mir-548n, hsa-mir-553, hsa-mir-554,
hsa-mir-558, hsa-mir-5581, hsa-mir-5582, hsa-mir-561, hsa-mir-5697, hsa-mir-574, hsa-mir-579, hsa-mir-580, hsa-mir-581, hsa-mir-582, hsa-mir-583, hsa-mir-586, hsa-mir-589, hsa-mir-590, hsa-mir-593, hsa-mir-601, hsa-mir-6070, hsa-mir-6075, hsa-mir-6079, hsa-mir-612, hsa-mir-6125, hsa-mir-614, hsa-mir-616, hsa-mir-621, hsa-mir-623,
hsa-mir-624, hsa-mir-628, hsa-mir-629, hsa-mir-630, hsa-mir-634, hsa-mir-636, hsa-mir-6501, hsa-mir-6506, hsa-mir-6512, hsa-mir-6514, hsa-mir-6515, hsa-mir-659, hsa-mir-664a, hsa-mir-6728, hsa-mir-6732, hsa-mir-6734, hsa-mir-6739, hsa-mir-6741, hsa-mir-6747, hsa-mir-6748, hsa-mir-6762, hsa-mir-6766, hsa-mir-6775, hsa-mir-6776, hsa-mir-6783,
hsa-mir-6787, hsa-mir-6797, hsa-mir-6798, hsa-mir-6801, hsa-mir-6805, hsa-mir-6807, hsa-mir-6812, hsa-mir-6816, hsa-mir-6819, hsa-mir-6827, hsa-mir-6831, hsa-mir-6835, hsa-mir-6837, hsa-mir-6840, hsa-mir-6843, hsa-mir-6844, hsa-mir-6847, hsa-mir-6848, hsa-mir-6849, hsa-mir-6850, hsa-mir-6855, hsa-mir-6857, hsa-mir-6859-1, hsa-mir-6859-3, hsa-mir-6866,
hsa-mir-6868, hsa-mir-6877, hsa-mir-6883, hsa-mir-6886, hsa-mir-6888, hsa-mir-6890, hsa-mir-6892, hsa-mir-6893, hsa-mir-7106, hsa-mir-7111, hsa-mir-7150, hsa-mir-744, hsa-mir-761, hsa-mir-762, hsa-mir-765, hsa-mir-7705, hsa-mir-7851, hsa-mir-8073, hsa-mir-877, hsa-mir-92a-1, hsa-mir-92b, hsa-mir-93, hsa-mir-939, hsa-mir-940

Transcription factor: GTF2B (general transcription factor IIB)
